pyruvate fermentation
Candida albicans SC5314, Gene Ontology annotations

The fermentation process resulting in the oxygen-independent conversion of pyruvate to reduced end products (e.g., lactate, ethanol, and acetate), accompanied by the concomitant oxidation of NADH to NAD.

Identifier: GO:0019660
Parent terms: is a fermentation; is a pyruvate catabolic process
Child terms with annotated genes: pyruvate fermentation to lactate (1); butanediol biosynthetic process (2)
Aspect: biological process
Evidence codes: IEA electronic annotation; IMP mutant phenotype

Genes annotated directly (2):
- HGT4 (glucose sensor): acts upstream of or within, IMP PMID:17030998
- GLK1 (glucokinase): acts upstream of or within, IEA

Further genes annotated to more specific terms (3):
- IFE1 (putative dehydrogenase)
- GRP2 (Grp2p)
- IFE2 (Ife2p)
